NMC-G1
Homo sapiens, Enrichr library DepMap WG CRISPR Screens Sanger CellLines 2019

Set type: genes whose CRISPR knockout reduces the fitness of a cancer cell line
Resource: https://depmap.org/

Genes (78):
BAK1, SPINK14, NCKAP5L, CRIPTO, PLA2G10, PRKRIP1, WDR55, DNAJA1, TIMM23, KRTAP5-7, GPX4, IFNA21, SKAP2, HMGN1, DPY19L4, FAM133B, BOLA3, ZNF593, GABPB1, LLPH, CTAGE9, MOB4, C3orf38, TIPARP, USP36,
TFDP1, PDCD2, MAD2L1BP, ELAVL1, CTDNEP1, MDM4, ACTR3, CCDC121, FTSJ3, MCTS1, UBE2D2, COX7C, CDK6, IFNA4, BTBD7, NOLC1, ISY1-RAB43, RGPD2, RGS13, VEZF1, YWHAE, ARL4A, ACTB, PFDN1, HSPD1,
INO80B, RASA4B, BNIP3, CCDC38, KIF18B, KRTAP5-8, USP7, ZNF98, PEX13, ITGAV, DDX55, NOC4L, HSBP1, CMTR1, DENND10, VCX2, ITGB5, WDR46, FANCI, PSMC5, MIX23, NXF2, RAB40A, MIS18BP1, CDK2,
SPANXA2, PHGR1, KPNA4
